# Umbrella cell, Bladder

Organism: Homo sapiens
Source: CellMarker 2.0
Tissue: Bladder
Condition: normal

Marker genes (3):
- KRT20 (keratin 20): experiment (PMID 31462402)
- UPK2 (uroplakin 2): experiment (PMID 31462402)
- UPK3A (uroplakin 3A): experiment (PMID 31462402)

Papers: Single-Cell Transcriptomic Map of the Human and Mouse Bladders. Journal of the American Society of Nephrology : JASN 2019 (PMID 31462402)
